# taenidium

Organism: Drosophila melanogaster
Source: FlyBase phenotype annotations (phenotypic class, or the anatomical structure affected)

A thread-like cuticular substructure that runs along the length a taenidial fold, just below the surface of the tracheal lumen.

Genes whose perturbation gives this phenotype (6):
- ttk (tramtrack): ttk<D2-50> PMID:17881489
- Sec24CD (Secretory 24CD): Sec24CD<G200> PMID:20045324
- peb (pebbled): peb<hnt-1> PMID:10694415; peb<1142> PMID:10694415
- mmy (mummy): mmy<LM1> PMID:16287975; mmy<LM42> PMID:16287975
- Mmp1 (Matrix metalloproteinase 1): Mmp1<2> (larval stage) PMID:20513443; Mmp1<Q273stop> (larval stage) PMID:20513443
- uif (uninflatable): uif<2B7> PMID:19818339

Identifier: FBbt:00005045
Synonyms: taenidia
Parent terms: is a acellular anatomical structure; part of taenidial fold
